Organism: Homo sapiens
Source: DisGeNET, all sources
Class: Congenital Abnormality

Score 0.3 or more (2):
- JAG1 (jagged canonical Notch ligand 1)
- NOTCH2 (notch receptor 2)

Score below 0.1, mostly text-mined (36):
SLC6A3, NOTCH1, BMP2, LMNA, NOTCH3, APOE, CACNA1A, CTSZ, DRD2, EGF, GABBR1, GGT1, HGF, CD46, MME, ATP8B1, SERPINA1, ROS1, SLC6A4, SNAP25, SOX9, TBX1, WNT1, ZNF133, ABCB11,
MPDZ, HEY2, NAAA, GGTLC1, OSR1, GGTLC5P, GGTLC3, GGT2P, GGTLC4P, LOC102724197, LOC110806262

Disease: Alagille Syndrome
UMLS: C0085280
